Organism: Mus musculus
Source: miEAA, miRTarBase mature

microRNAs (3):
mmu-miR-15a-5p, mmu-miR-136-5p, mmu-miR-181a-5p

microRNA set: Ahi1
